GO term: phosphoenolpyruvate carboxykinase activity
Species: Candidozyma auris
Database: Gene Ontology annotations
Description: Catalysis of the reaction: phosphate + oxaloacetate = phosphoenolpyruvate + CO2 + other reaction products.
Identifier: GO:0004611
Parent terms: is a carboxy-lyase activity
Child terms with annotated genes: phosphoenolpyruvate carboxykinase (ATP) activity (1)
Aspect: molecular function
Evidence codes: IEA electronic annotation

Genes annotated directly (2):
- B9J08_002669: enables, IEA
- CJI97_002722: enables, IEA
